dUDP biosynthetic process
Arabidopsis thaliana, Gene Ontology annotations

The chemical reactions and pathways resulting in the formation of dUDP, deoxyuridine diphosphate (2'-deoxy-5'-uridylyl phosphate).

Identifier: GO:0006227
Synonyms: dUDP anabolism; dUDP biosynthesis; dUDP formation; dUDP synthesis
Parent terms: is a deoxyribonucleoside diphosphate biosynthetic process; is a pyrimidine deoxyribonucleoside diphosphate biosynthetic process; is a pyrimidine deoxyribonucleotide biosynthetic process; is a dUDP metabolic process
Aspect: biological process
Evidence codes: IBA biological aspect of ancestor

Genes annotated directly (1):
- ZEU1 (P-loop containing nucleoside triphosphate hydrolases superfamily protein): involved in, IBA
